eukaryotic translation initiation factor 3 complex, eIF3m
Canis lupus familiaris, Gene Ontology annotations

An eukaryotic translation initiation factor 3 complex that contains the PCI-domain protein eIF3m.

Identifier: GO:0071541
Synonyms: eIF3m-containing eukaryotic translation initiation factor 3 complex
Parent terms: is a eukaryotic translation initiation factor 3 complex
Aspect: cellular component
Evidence codes: IBA biological aspect of ancestor; IEA electronic annotation

Genes annotated directly: part of, IBA; IEA (4):
- A0A8I3N1I0
- EIF3A (eukaryotic translation initiation factor 3 subunit A)
- EIF3F (eukaryotic translation initiation factor 3 subunit F)
- EIF3I (eukaryotic translation initiation factor 3 subunit I)

Genes annotated directly: part of, IEA (4):
- A0A8I3NX46
- EIF3B (eukaryotic translation initiation factor 3 subunit B)
- EIF3H (eukaryotic translation initiation factor 3 subunit H)
- EIF3M (eukaryotic translation initiation factor 3 subunit M)
